Organism: Homo sapiens
Source: Enrichr library BioPlex 2017
Set type: proteins that physically interact with the named protein or belong to its complex
Resource: http://bioplex.hms.harvard.edu/

Genes (14):
- OSBPL5 (oxysterol binding protein like 5)
- PES1 (pescadillo ribosomal biogenesis factor 1)
- HNRNPK (heterogeneous nuclear ribonucleoprotein K)
- AMDHD1 (amidohydrolase domain containing 1)
- CUL3 (cullin 3)
- BCL7A (BAF chromatin remodeling complex subunit BCL7A)
- LMO2 (LIM domain only 2)
- BSPRY (B-box and SPRY domain containing)
- CCN2 (cellular communication network factor 2)
- PLS3 (plastin 3)
- RGS3 (regulator of G protein signaling 3)
- ACOT8 (acyl-CoA thioesterase 8)
- TCP10L (t-complex 10 like)
- SAXO5 (stabilizer of axonemal microtubules 5)

Gene list: KLHL23
